Organism: Rattus norvegicus
Source: miEAA, GO Annotations indirect mature

microRNAs (5):
rno-miR-1-3p, rno-miR-127-3p, rno-miR-139-5p, rno-miR-21-5p, rno-miR-93-5p

microRNA set: regulation of GTPase activity (GO:0043087)
